Organism: Homo sapiens
Source: miEAA, GO Annotations indirect mature

microRNAs (1057):
hsa-miR-126-3p, hsa-miR-4514, hsa-miR-627-3p, hsa-miR-551b-5p, hsa-miR-6727-3p, hsa-miR-21-5p, hsa-miR-664b-5p, hsa-miR-518a-3p, hsa-miR-6799-5p, hsa-miR-6508-3p, hsa-miR-548j-3p, hsa-miR-4787-3p, hsa-miR-513a-5p, hsa-miR-490-3p, hsa-miR-6845-3p, hsa-miR-6126, hsa-miR-139-3p, hsa-miR-876-5p, hsa-miR-3121-5p, hsa-miR-181b-2-3p, hsa-miR-1277-5p, hsa-miR-146a-5p, hsa-miR-590-3p, hsa-miR-519b-3p, hsa-miR-574-5p,
hsa-miR-6864-5p, hsa-miR-548ac, hsa-miR-548u, hsa-miR-4484, hsa-miR-5588-5p, hsa-miR-328-3p, hsa-miR-651-3p, hsa-miR-145-5p, hsa-miR-1910-3p, hsa-miR-3174, hsa-miR-122-5p, hsa-miR-191-3p, hsa-miR-3163, hsa-miR-6870-3p, hsa-miR-519a-3p, hsa-miR-301a-3p, hsa-miR-6833-5p, hsa-miR-6746-5p, hsa-miR-335-3p, hsa-miR-548x-3p, hsa-miR-6778-5p, hsa-let-7g-5p, hsa-miR-383-3p, hsa-miR-4427, hsa-miR-3124-3p,
hsa-miR-93-5p, hsa-miR-519d-3p, hsa-miR-4270, hsa-miR-101-3p, hsa-miR-8055, hsa-miR-6507-5p, hsa-miR-338-5p, hsa-miR-504-3p, hsa-miR-6072, hsa-miR-8073, hsa-miR-4722-5p, hsa-miR-4303, hsa-miR-103a-3p, hsa-miR-3973, hsa-miR-6846-5p, hsa-miR-3150a-3p, hsa-miR-410-3p, hsa-miR-10b-5p, hsa-miR-764, hsa-miR-4275, hsa-miR-129-2-3p, hsa-miR-6870-5p, hsa-miR-4707-3p, hsa-miR-4701-3p, hsa-miR-4671-3p,
hsa-miR-6779-3p, hsa-miR-6079, hsa-miR-6516-5p, hsa-miR-4793-3p, hsa-miR-4529-3p, hsa-miR-3173-3p, hsa-miR-1269b, hsa-miR-2681-3p, hsa-miR-4761-5p, hsa-miR-20b-5p, hsa-miR-4687-3p, hsa-miR-519e-3p, hsa-miR-181b-5p, hsa-miR-5006-3p, hsa-miR-494-5p, hsa-miR-302b-3p, hsa-miR-6768-3p, hsa-miR-4252, hsa-miR-5009-5p, hsa-miR-6887-3p, hsa-miR-3934-5p, hsa-miR-548o-3p, hsa-miR-324-3p, hsa-miR-6768-5p, hsa-miR-6825-5p,
hsa-miR-7113-5p, hsa-miR-4293, hsa-miR-3188, hsa-miR-3190-5p, hsa-miR-3135b, hsa-miR-6757-3p, hsa-miR-593-5p, hsa-miR-4282, hsa-miR-548ae-3p, hsa-miR-605-3p, hsa-miR-6778-3p, hsa-miR-4448, hsa-miR-4418, hsa-miR-4669, hsa-miR-143-5p, hsa-miR-1226-3p, hsa-miR-637, hsa-miR-371b-5p, hsa-miR-6886-3p, hsa-miR-548s, hsa-miR-1275, hsa-miR-192-3p, hsa-miR-6073, hsa-let-7e-5p, hsa-miR-3681-3p,
hsa-miR-6809-3p, hsa-miR-3692-3p, hsa-miR-6806-3p, hsa-miR-4727-3p, hsa-miR-6081, hsa-miR-512-3p, hsa-miR-6501-5p, hsa-miR-542-3p, hsa-miR-302a-3p, hsa-miR-4797-5p, hsa-miR-548b-3p, hsa-miR-4430, hsa-miR-30c-1-3p, hsa-miR-642b-3p, hsa-miR-140-5p, hsa-miR-6829-3p, hsa-miR-520a-3p, hsa-miR-4436a, hsa-miR-5698, hsa-miR-155-5p, hsa-miR-548x-5p, hsa-miR-302e, hsa-miR-548aq-3p, hsa-miR-4682, hsa-miR-1227-3p,
hsa-miR-208b-3p, hsa-miR-653-3p, hsa-miR-33a-3p, hsa-miR-181a-5p, hsa-miR-3182, hsa-miR-1185-1-3p, hsa-miR-141-5p, hsa-miR-4645-3p, hsa-miR-92b-3p, hsa-miR-26b-5p, hsa-miR-7111-3p, hsa-miR-2467-3p, hsa-miR-143-3p, hsa-miR-5590-3p, hsa-miR-6514-5p, hsa-miR-630, hsa-miR-4457, hsa-miR-526b-5p, hsa-miR-3662, hsa-miR-23b-3p, hsa-miR-192-5p, hsa-miR-761, hsa-miR-27b-3p, hsa-miR-3200-3p, hsa-miR-148b-3p,
hsa-miR-6501-3p, hsa-miR-744-5p, hsa-miR-181b-3p, hsa-miR-5689, hsa-miR-326, hsa-miR-3908, hsa-miR-4768-5p, hsa-miR-1260a, hsa-miR-370-3p, hsa-miR-128-3p, hsa-miR-26a-5p, hsa-miR-6867-3p, hsa-miR-495-5p, hsa-miR-3074-5p, hsa-miR-1537-5p, hsa-miR-379-5p, hsa-miR-6793-3p, hsa-miR-6823-5p, hsa-miR-4486, hsa-miR-1193, hsa-miR-567, hsa-miR-544b, hsa-miR-498-5p, hsa-miR-455-3p, hsa-let-7g-3p,
hsa-miR-5008-5p, hsa-miR-508-5p, hsa-miR-3190-3p, hsa-miR-519d-5p, hsa-miR-22-3p, hsa-miR-548e-5p, hsa-miR-6720-5p, hsa-miR-19b-2-5p, hsa-miR-19b-3p, hsa-miR-98-5p, hsa-miR-222-3p, hsa-miR-4635, hsa-miR-718, hsa-miR-532-5p, hsa-miR-4758-5p, hsa-miR-623, hsa-miR-450b-5p, hsa-miR-6780b-5p, hsa-miR-3622a-5p, hsa-miR-6853-3p, hsa-miR-526b-3p, hsa-miR-149-5p, hsa-miR-6811-3p, hsa-miR-18b-5p, hsa-miR-4775,
hsa-miR-1323, hsa-miR-7515, hsa-miR-5189-3p, hsa-miR-216a-3p, hsa-miR-6872-3p, hsa-miR-6777-3p, hsa-miR-891b, hsa-miR-572, hsa-miR-4508, hsa-miR-520d-3p, hsa-miR-4428, hsa-miR-6787-5p, hsa-miR-4422, hsa-miR-4255, hsa-miR-661, hsa-miR-3611, hsa-miR-302c-3p, hsa-miR-624-5p, hsa-miR-1289, hsa-miR-3183, hsa-miR-4509, hsa-miR-367-5p, hsa-miR-649, hsa-miR-4803, hsa-miR-618,
hsa-miR-423-3p, hsa-miR-3147, hsa-miR-4728-5p, hsa-miR-505-5p, hsa-miR-6506-5p, hsa-miR-4770, hsa-miR-4753-3p, hsa-miR-6852-5p, hsa-miR-125a-5p, hsa-miR-3924, hsa-miR-548z, hsa-miR-4672, hsa-miR-4525, hsa-miR-6780a-3p, hsa-miR-3127-3p, hsa-miR-3657, hsa-miR-142-3p, hsa-miR-5011-5p, hsa-miR-4723-3p, hsa-miR-4433b-3p, hsa-miR-6811-5p, hsa-miR-3913-5p, hsa-miR-193a-3p, hsa-miR-650, hsa-miR-6729-5p,
hsa-miR-7110-5p, hsa-miR-4781-3p, hsa-miR-4735-5p, hsa-miR-6815-5p, hsa-miR-4288, hsa-let-7i-5p, hsa-miR-17-5p, hsa-miR-8052, hsa-miR-4487, hsa-miR-193b-3p, hsa-miR-548at-3p, hsa-miR-4284, hsa-miR-5692b, hsa-miR-4698, hsa-miR-6821-3p, hsa-miR-624-3p, hsa-miR-548f-5p, hsa-miR-4755-5p, hsa-miR-584-3p, hsa-miR-6790-3p, hsa-miR-6747-3p, hsa-miR-3918, hsa-miR-6783-5p, hsa-miR-377-5p, hsa-miR-4533,
hsa-miR-3125, hsa-miR-6837-5p, hsa-miR-4699-3p, hsa-miR-6836-3p, hsa-miR-1279, hsa-miR-181d-5p, hsa-miR-6516-3p, hsa-miR-8085, hsa-miR-3148, hsa-miR-4799-5p, hsa-miR-4665-5p, hsa-miR-26a-1-3p, hsa-miR-4529-5p, hsa-miR-6880-5p, hsa-miR-1307-3p, hsa-miR-199a-5p, hsa-miR-4781-5p, hsa-miR-622, hsa-miR-1281, hsa-miR-133a-3p, hsa-miR-382-5p, hsa-miR-4790-5p, hsa-miR-6866-3p, hsa-miR-30e-3p, hsa-miR-106b-5p,
hsa-miR-6733-5p, hsa-miR-127-5p, hsa-miR-6769b-3p, hsa-miR-4778-3p, hsa-miR-202-3p, hsa-miR-4734, hsa-miR-4679, hsa-miR-6826-3p, hsa-miR-342-3p, hsa-miR-34c-5p, hsa-miR-1305, hsa-miR-3928-5p, hsa-miR-4645-5p, hsa-miR-1179, hsa-miR-3153, hsa-miR-3616-3p, hsa-miR-4804-3p, hsa-miR-4696, hsa-miR-4776-3p, hsa-miR-1208, hsa-miR-3659, hsa-miR-3613-3p, hsa-miR-7154-5p, hsa-miR-372-5p, hsa-miR-4695-3p,
hsa-miR-4692, hsa-miR-6797-5p, hsa-miR-302d-5p, hsa-miR-4511, hsa-miR-19a-5p, hsa-miR-7151-3p, hsa-miR-608, hsa-miR-30c-2-3p, hsa-miR-6512-3p, hsa-miR-1269a, hsa-miR-3664-3p, hsa-miR-6515-3p, hsa-miR-148a-5p, hsa-miR-4438, hsa-miR-1205, hsa-let-7b-5p, hsa-miR-4481, hsa-miR-7157-3p, hsa-miR-6828-5p, hsa-miR-5693, hsa-miR-6500-3p, hsa-miR-3689c, hsa-miR-520b-3p, hsa-miR-1256, hsa-miR-5692c,
hsa-miR-2467-5p, hsa-miR-6769a-5p, hsa-miR-548a-3p, hsa-miR-132-3p, hsa-miR-1298-5p, hsa-miR-8485, hsa-miR-4685-5p, hsa-miR-548e-3p, hsa-miR-4454, hsa-miR-4673, hsa-miR-3680-3p, hsa-miR-1306-5p, hsa-miR-5697, hsa-miR-4723-5p, hsa-miR-6780b-3p, hsa-miR-6813-3p, hsa-miR-3614-5p, hsa-miR-6748-5p, hsa-miR-4793-5p, hsa-miR-449b-3p, hsa-miR-607, hsa-miR-3622b-5p, hsa-miR-146b-5p, hsa-miR-642a-5p, hsa-miR-6800-3p,
hsa-miR-4485-5p, hsa-miR-484, hsa-miR-133b, hsa-miR-548c-3p, hsa-miR-452-3p, hsa-miR-329-3p, hsa-miR-4460, hsa-miR-33a-5p, hsa-miR-6798-5p, hsa-miR-663a, hsa-miR-376a-3p, hsa-miR-4801, hsa-miR-6875-3p, hsa-miR-3199, hsa-miR-6817-3p, hsa-miR-632, hsa-miR-6838-5p, hsa-miR-4695-5p, hsa-miR-298, hsa-miR-887-5p, hsa-miR-7854-3p, hsa-miR-34a-5p, hsa-miR-556-5p, hsa-miR-375-3p, hsa-miR-4685-3p,
hsa-miR-203a-3p, hsa-miR-146a-3p, hsa-miR-660-3p, hsa-miR-4749-3p, hsa-miR-548f-3p, hsa-miR-6891-3p, hsa-miR-203a-5p, hsa-miR-501-5p, hsa-miR-6807-5p, hsa-miR-211-5p, hsa-miR-877-3p, hsa-miR-3177-5p, hsa-miR-4308, hsa-miR-548an, hsa-miR-5581-5p, hsa-miR-6890-3p, hsa-miR-340-3p, hsa-miR-3152-3p, hsa-miR-1183, hsa-miR-6842-5p, hsa-miR-8066, hsa-miR-4495, hsa-miR-4751, hsa-miR-4328, hsa-miR-7106-5p,
hsa-miR-6873-3p, hsa-miR-4753-5p, hsa-miR-3667-3p, hsa-miR-212-5p, hsa-miR-938, hsa-miR-136-5p, hsa-miR-190a-3p, hsa-miR-1262, hsa-miR-4256, hsa-miR-193b-5p, hsa-miR-1260b, hsa-miR-4315, hsa-miR-6074, hsa-miR-4745-5p, hsa-miR-3911, hsa-miR-223-5p, hsa-miR-6715b-5p, hsa-miR-4797-3p, hsa-miR-3646, hsa-miR-642a-3p, hsa-miR-4796-3p, hsa-miR-1468-3p, hsa-miR-4424, hsa-miR-4502, hsa-miR-6131,
hsa-miR-6831-5p, hsa-miR-4727-5p, hsa-miR-1911-3p, hsa-miR-885-3p, hsa-miR-188-5p, hsa-miR-8058, hsa-miR-6749-3p, hsa-miR-15b-5p, hsa-miR-6514-3p, hsa-miR-5589-3p, hsa-miR-514b-3p, hsa-miR-6848-5p, hsa-miR-6859-5p, hsa-miR-10a-5p, hsa-miR-3652, hsa-miR-3929, hsa-miR-2276-5p, hsa-miR-3941, hsa-miR-3185, hsa-miR-525-5p, hsa-miR-3156-3p, hsa-miR-5700, hsa-miR-23a-3p, hsa-miR-629-3p, hsa-miR-564,
hsa-miR-139-5p, hsa-miR-6740-3p, hsa-miR-922, hsa-miR-378a-5p, hsa-miR-5000-3p, hsa-miR-5692a, hsa-miR-4492, hsa-miR-122-3p, hsa-miR-6763-5p, hsa-miR-4780, hsa-miR-125a-3p, hsa-miR-6858-3p, hsa-miR-329-5p, hsa-miR-19a-3p, hsa-miR-4433b-5p, hsa-miR-4749-5p, hsa-miR-30a-3p, hsa-miR-595, hsa-miR-6513-3p, hsa-miR-5003-3p, hsa-miR-18a-3p, hsa-miR-3160-3p, hsa-miR-27b-5p, hsa-miR-17-3p, hsa-miR-4465,
hsa-miR-6732-5p, hsa-miR-644a, hsa-miR-8064, hsa-miR-3187-3p, hsa-miR-5186, hsa-miR-4680-5p, hsa-miR-3912-3p, hsa-miR-6773-3p, hsa-miR-103a-2-5p, hsa-miR-7849-3p, hsa-miR-1238-5p, hsa-miR-15a-5p, hsa-miR-6881-3p, hsa-miR-8060, hsa-miR-4643, hsa-miR-4731-3p, hsa-miR-4750-3p, hsa-miR-125b-5p, hsa-miR-1304-3p, hsa-miR-3927-3p, hsa-miR-200a-3p, hsa-miR-151a-5p, hsa-miR-3925-3p, hsa-miR-5001-3p, hsa-miR-548t-5p,
hsa-let-7a-5p, hsa-miR-664a-3p, hsa-miR-616-3p, hsa-miR-619-5p, hsa-miR-362-3p, hsa-miR-6840-3p, hsa-miR-129-1-3p, hsa-miR-1-3p, hsa-miR-6830-3p, hsa-miR-507, hsa-miR-4420, hsa-miR-3621, hsa-miR-6865-5p, hsa-miR-4668-5p, hsa-miR-656-3p, hsa-miR-514a-5p, hsa-miR-1247-3p, hsa-miR-548g-5p, hsa-miR-520h, hsa-miR-330-5p, hsa-miR-6744-3p, hsa-miR-7974, hsa-miR-548ah-5p, hsa-miR-6737-3p, hsa-miR-29a-3p,
hsa-miR-548am-3p, hsa-miR-151b, hsa-miR-6868-5p, hsa-miR-3689a-3p, hsa-miR-188-3p, hsa-miR-4433a-3p, hsa-miR-32-5p, hsa-miR-6504-3p, hsa-miR-130b-3p, hsa-miR-558, hsa-miR-3617-5p, hsa-miR-6767-3p, hsa-miR-4477b, hsa-miR-147a, hsa-miR-5008-3p, hsa-miR-4708-5p, hsa-miR-24-3p, hsa-miR-1231, hsa-miR-4317, hsa-miR-6883-5p, hsa-miR-1206, hsa-miR-6808-5p, hsa-miR-206, hsa-miR-107, hsa-miR-4283,
hsa-miR-30b-3p, hsa-miR-6833-3p, hsa-let-7d-5p, hsa-miR-548ay-3p, hsa-miR-4798-5p, hsa-miR-3140-5p, hsa-miR-583, hsa-miR-202-5p, hsa-miR-150-5p, hsa-miR-365b-5p, hsa-miR-548az-3p, hsa-miR-766-3p, hsa-miR-3663-5p, hsa-miR-30d-3p, hsa-miR-4789-5p, hsa-miR-3612, hsa-miR-8075, hsa-miR-500b-3p, hsa-miR-6785-5p, hsa-miR-4752, hsa-miR-7162-3p, hsa-miR-6867-5p, hsa-miR-519e-5p, hsa-miR-4763-3p, hsa-miR-2276-3p,
hsa-miR-9-3p, hsa-miR-4763-5p, hsa-miR-4755-3p, hsa-miR-4744, hsa-miR-7843-3p, hsa-miR-4257, hsa-miR-6851-5p, hsa-miR-532-3p, hsa-miR-6753-5p, hsa-miR-4480, hsa-miR-4455, hsa-miR-939-3p, hsa-miR-5088-3p, hsa-miR-1233-5p, hsa-miR-4649-3p, hsa-miR-450a-2-3p, hsa-miR-1294, hsa-miR-152-3p, hsa-miR-3191-5p, hsa-miR-6885-3p, hsa-miR-570-3p, hsa-miR-4524a-3p, hsa-miR-8084, hsa-miR-3184-5p, hsa-miR-335-5p,
hsa-miR-3192-5p, hsa-miR-4294, hsa-miR-7855-5p, hsa-miR-6795-3p, hsa-miR-3144-3p, hsa-miR-2110, hsa-miR-124-3p, hsa-miR-6736-5p, hsa-miR-432-5p, hsa-miR-6513-5p, hsa-miR-31-5p, hsa-miR-485-5p, hsa-miR-6756-3p, hsa-miR-520a-5p, hsa-miR-4710, hsa-miR-6791-3p, hsa-miR-3119, hsa-miR-603, hsa-miR-6726-5p, hsa-miR-129-5p, hsa-miR-6832-3p, hsa-miR-6734-3p, hsa-miR-219a-1-3p, hsa-miR-6894-3p, hsa-miR-1976,
hsa-miR-6511a-5p, hsa-miR-4639-5p, hsa-miR-1238-3p, hsa-miR-6515-5p, hsa-miR-510-3p, hsa-miR-6810-5p, hsa-miR-4659b-3p, hsa-miR-214-5p, hsa-miR-600, hsa-miR-25-5p, hsa-miR-541-5p, hsa-miR-6760-5p, hsa-miR-4425, hsa-miR-7977, hsa-miR-568, hsa-miR-4733-3p, hsa-miR-8079, hsa-miR-4718, hsa-miR-205-5p, hsa-miR-4740-3p, hsa-miR-765, hsa-miR-19b-1-5p, hsa-miR-130a-3p, hsa-miR-4277, hsa-miR-6805-5p,
hsa-miR-4271, hsa-miR-642b-5p, hsa-miR-373-5p, hsa-miR-7847-3p, hsa-miR-301b-3p, hsa-miR-646, hsa-miR-6818-3p, hsa-miR-4779, hsa-miR-6720-3p, hsa-miR-6766-5p, hsa-miR-1290, hsa-miR-450a-1-3p, hsa-miR-5582-5p, hsa-miR-4489, hsa-miR-548ar-3p, hsa-miR-5193, hsa-miR-4786-5p, hsa-miR-4717-5p, hsa-miR-4769-3p, hsa-miR-100-5p, hsa-miR-516a-5p, hsa-miR-224-5p, hsa-miR-302b-5p, hsa-miR-4520-2-3p, hsa-miR-423-5p,
hsa-miR-6827-5p, hsa-miR-6828-3p, hsa-miR-548ah-3p, hsa-miR-7110-3p, hsa-miR-5696, hsa-miR-3179, hsa-miR-605-5p, hsa-miR-511-5p, hsa-miR-122b-5p, hsa-miR-297, hsa-miR-4466, hsa-miR-6861-3p, hsa-let-7a-2-3p, hsa-miR-26b-3p, hsa-miR-4646-3p, hsa-miR-181d-3p, hsa-miR-571, hsa-miR-6086, hsa-miR-4999-5p, hsa-miR-3975, hsa-miR-4799-3p, hsa-miR-3922-5p, hsa-miR-759, hsa-miR-6769b-5p, hsa-miR-6090,
hsa-miR-6849-3p, hsa-miR-675-5p, hsa-miR-4324, hsa-miR-9-5p, hsa-miR-95-5p, hsa-miR-548bb-3p, hsa-miR-4701-5p, hsa-miR-2117, hsa-miR-4762-5p, hsa-miR-665, hsa-miR-548h-3p, hsa-miR-373-3p, hsa-miR-320a-3p, hsa-miR-557, hsa-miR-340-5p, hsa-miR-4760-3p, hsa-miR-520e-3p, hsa-miR-3671, hsa-miR-489-3p, hsa-miR-3529-5p, hsa-miR-4706, hsa-miR-6880-3p, hsa-miR-6879-3p, hsa-miR-3689b-3p, hsa-miR-641,
hsa-miR-195-5p, hsa-miR-3619-5p, hsa-miR-4666a-5p, hsa-miR-4653-3p, hsa-miR-5695, hsa-miR-511-3p, hsa-miR-4731-5p, hsa-miR-3074-3p, hsa-miR-744-3p, hsa-miR-4691-5p, hsa-miR-616-5p, hsa-miR-1297, hsa-miR-20a-5p, hsa-miR-505-3p, hsa-miR-3617-3p, hsa-miR-5197-5p, hsa-miR-4649-5p, hsa-miR-3192-3p, hsa-miR-6752-5p, hsa-miR-7851-3p, hsa-miR-671-5p, hsa-miR-3938, hsa-miR-6760-3p, hsa-miR-6889-3p, hsa-miR-4458,
hsa-miR-4722-3p, hsa-miR-6752-3p, hsa-miR-6895-5p, hsa-miR-6791-5p, hsa-miR-7111-5p, hsa-miR-18a-5p, hsa-miR-3202, hsa-miR-4279, hsa-miR-494-3p, hsa-miR-215-5p, hsa-miR-6848-3p, hsa-miR-3689d, hsa-miR-30a-5p, hsa-miR-625-5p, hsa-miR-92a-3p, hsa-miR-510-5p, hsa-miR-6499-3p, hsa-miR-6780a-5p, hsa-miR-647, hsa-miR-5589-5p, hsa-miR-548av-3p, hsa-miR-1343-5p, hsa-miR-4297, hsa-miR-4478, hsa-miR-1237-3p,
hsa-miR-6779-5p, hsa-miR-130b-5p, hsa-miR-4716-3p, hsa-miR-200c-3p, hsa-miR-4500, hsa-miR-4446-5p, hsa-miR-548aw, hsa-miR-2277-3p, hsa-miR-6809-5p, hsa-miR-1911-5p, hsa-miR-1471, hsa-miR-337-3p, hsa-miR-4269, hsa-miR-6817-5p, hsa-miR-1207-5p, hsa-miR-106a-5p, hsa-miR-185-3p, hsa-miR-5582-3p, hsa-miR-1537-3p, hsa-miR-2861, hsa-miR-4469, hsa-miR-7113-3p, hsa-miR-4441, hsa-miR-6756-5p, hsa-miR-4423-5p,
hsa-miR-3171, hsa-miR-29b-3p, hsa-miR-208a-3p, hsa-miR-1908-5p, hsa-miR-33b-3p, hsa-miR-374c-3p, hsa-miR-6864-3p, hsa-miR-448, hsa-miR-1200, hsa-miR-153-3p, hsa-miR-5196-3p, hsa-miR-7106-3p, hsa-miR-6738-3p, hsa-miR-6868-3p, hsa-miR-145-3p, hsa-miR-34b-3p, hsa-miR-3122, hsa-miR-6857-5p, hsa-miR-4742-5p, hsa-miR-1910-5p, hsa-miR-520d-5p, hsa-miR-1273h-5p, hsa-miR-105-5p, hsa-miR-520g-3p, hsa-miR-6758-3p,
hsa-miR-1266-3p, hsa-miR-4534, hsa-miR-4505, hsa-miR-16-5p, hsa-miR-142-5p, hsa-miR-5087, hsa-miR-4435, hsa-miR-520c-3p, hsa-miR-5579-3p, hsa-miR-548aj-3p, hsa-miR-7160-5p, hsa-miR-365a-5p, hsa-miR-433-3p, hsa-miR-302d-3p, hsa-miR-939-5p, hsa-miR-466, hsa-miR-4300, hsa-miR-6739-5p, hsa-miR-4309, hsa-miR-6884-3p, hsa-miR-1827, hsa-miR-197-3p, hsa-miR-1224-3p, hsa-miR-4638-5p, hsa-miR-1249-5p,
hsa-miR-6088, hsa-miR-4539, hsa-miR-346, hsa-miR-670-3p, hsa-miR-588, hsa-miR-7161-5p, hsa-miR-4537, hsa-miR-5001-5p, hsa-miR-1236-3p, hsa-miR-4633-5p, hsa-miR-1284, hsa-miR-7156-5p, hsa-miR-371a-5p, hsa-miR-628-5p, hsa-miR-514a-3p, hsa-miR-767-3p, hsa-miR-6892-3p, hsa-miR-424-5p, hsa-miR-519c-3p, hsa-miR-1265, hsa-miR-106a-3p, hsa-miR-548aj-5p, hsa-miR-4757-5p, hsa-miR-4762-3p, hsa-miR-1252-5p,
hsa-miR-4432, hsa-miR-455-5p, hsa-miR-940, hsa-miR-372-3p, hsa-miR-4307, hsa-miR-920, hsa-miR-3116, hsa-miR-1185-2-3p, hsa-miR-6731-5p, hsa-miR-6878-3p, hsa-miR-96-5p, hsa-miR-1245a, hsa-miR-4772-3p, hsa-miR-5089-5p, hsa-miR-524-5p, hsa-miR-648, hsa-miR-454-3p, hsa-miR-1248, hsa-miR-6124, hsa-miR-205-3p, hsa-miR-3175, hsa-miR-3198, hsa-miR-6794-5p, hsa-miR-27a-3p, hsa-miR-6891-5p,
hsa-miR-4725-3p, hsa-miR-6843-3p, hsa-miR-4493, hsa-miR-8063, hsa-miR-5591-5p, hsa-miR-186-3p, hsa-miR-509-3-5p, hsa-miR-6884-5p, hsa-miR-483-5p, hsa-miR-6893-5p, hsa-miR-6827-3p, hsa-miR-4668-3p, hsa-miR-6083, hsa-miR-4768-3p, hsa-miR-4720-5p, hsa-miR-3927-5p, hsa-miR-3916, hsa-miR-6741-3p, hsa-miR-942-5p, hsa-miR-451b, hsa-miR-221-5p, hsa-miR-150-3p, hsa-miR-6812-3p, hsa-miR-4732-3p, hsa-miR-4716-5p,
hsa-miR-5007-3p, hsa-miR-1228-3p, hsa-miR-8082, hsa-miR-183-5p, hsa-miR-221-3p, hsa-miR-3672, hsa-miR-4292, hsa-miR-5010-5p, hsa-miR-875-5p, hsa-miR-204-5p, hsa-miR-548m, hsa-miR-6511b-5p, hsa-miR-4786-3p, hsa-miR-6788-5p, hsa-miR-5787, hsa-miR-7152-5p, hsa-miR-512-5p, hsa-miR-4291, hsa-miR-515-3p, hsa-miR-515-5p, hsa-miR-486-5p, hsa-miR-502-5p, hsa-miR-4659a-3p, hsa-miR-598-3p, hsa-miR-497-5p,
hsa-miR-7850-5p, hsa-miR-6874-5p, hsa-miR-7853-5p, hsa-miR-4287, hsa-miR-214-3p, hsa-miR-4709-3p, hsa-miR-140-3p, hsa-miR-148a-3p, hsa-miR-6800-5p, hsa-miR-3666, hsa-miR-3140-3p, hsa-miR-1913, hsa-miR-4719, hsa-miR-3167, hsa-miR-149-3p, hsa-miR-6165, hsa-miR-6134, hsa-let-7c-5p, hsa-miR-6842-3p, hsa-miR-4295, hsa-miR-3157-3p, hsa-miR-6893-3p, hsa-miR-4290, hsa-miR-7856-5p, hsa-miR-4498,
hsa-miR-5000-5p, hsa-miR-218-5p, hsa-miR-4278, hsa-miR-6802-5p, hsa-miR-1303, hsa-miR-4273, hsa-miR-544a, hsa-miR-4789-3p, hsa-miR-762, hsa-miR-7703, hsa-miR-382-3p, hsa-miR-6792-3p, hsa-miR-550b-2-5p, hsa-miR-652-3p, hsa-miR-640, hsa-miR-4301, hsa-miR-6754-5p, hsa-miR-483-3p, hsa-miR-3668, hsa-miR-548az-5p, hsa-miR-4264, hsa-miR-548d-3p, hsa-miR-3677-5p, hsa-miR-509-5p, hsa-miR-7852-3p,
hsa-miR-874-3p, hsa-let-7f-5p, hsa-miR-33b-5p, hsa-miR-4729, hsa-miR-4651, hsa-miR-2355-5p, hsa-miR-3609

microRNA set: positive regulation of cytosolic calcium ion concentration (GO:0007204)
